Organism: Homo sapiens
Source: Harmonizome dataset CCLE Cell Line Gene Mutation Profiles
Set type: cell line
Association: gene-cell line associations by mutation of gene in cell line
Measurement: gene mutation by hybrid capture sequencing

Genes (267):
MECOM, NAV3, RHOH, GLYAT, NIPBL, HERC2, TRPM7, CSNK1A1L, PIK3C3, RIPK2, TPH1, RB1, ITGA10, PHF3, BMPR1B, CDKL5, F8, WLS, CNTN1, RASGRF2, FLNB, ITPR2, ADAM29, KNL1, VPS13B,
COL14A1, NUP153, NEK3, NLRP10, GUCY1A2, ROBO1, FLT1, RASA3, MARK2, LRP2, STK24, MED13L, PTEN, RRM2, CTNNA2, TRPM6, AFF1, ACSL6, MAML3, PIP4K2B, TNRC6B, DYRK1A, LRP1B, PXK, REM1,
MYH1, STK31, PIP5K1A, NR1H2, SLK, ADAM18, HGF, CHD1, NF1, STAT5B, CLPTM1L, PPP3CA, CATSPERB, DLL1, HLF, PEX5L, ALS2, ETV5, PRKAR1A, AKAP9, NTRK2, PAX3, EPHA4, KDR, RALA,
BLM, ADAM12, CLK4, PREX2, ZNF331, MAPKBP1, ABI1, FANCB, NCAM1, PAK5, PI4KA, TBCK, CCDC170, PRKCZ, TLR4, COL3A1, SIK3, NACA, PKN2, CTBP2, SLC14A1, GRAMD1B, PDK4, CNTN5, MLH1,
INSR, TEK, ZBTB16, TRPS1, ZMYM2, MAP3K13, HSP90AB1, BLNK, MATK, MRTFA, PDIK1L, CDC34, TRPM8, HIP1, HDAC8, WBP4, PDZRN4, CDH2, GHR, NPAT, MOS, EPHA3, KMT2C, MSH6, CTSV,
PRKDC, CLTCL1, TGFB2, ARNT, EPHB2, PDGFRA, ZNF423, RGS22, PKHD1, CEP43, PLEKHA5, DST, MYCL, ROCK1, TNFSF10, CLTC, ILK, TNFRSF8, TXK, TNIK, POMK, ADAMTS20, VEGFC, MPPED2, JAG2,
TP53, EPHA5, TP63, TMEM123, EPHB1, LATS2, CXCL12, FLI1, TMEM200A, NRBP1, CHD9, PMS2, TPR, LRRK2, PLCG2, GOLGA5, UNC79, STK36, TET2, WIF1, BRCA2, CNTRL, MAPKAPK5, INPP4B, TNN,
MUSK, AKAP6, CDKL4, FCRL4, RNASEL, ERN1, MSH3, GPR87, NUP210, MBIP, LRP1, ACACA, NEXMIF, PIK3CB, ADAM28, WT1, ROCK2, GAS7, INSRR, PCM1, ADGRG4, ESR2, CDH1, SGK1, RBL2,
TRRAP, EIF4E, CASP1, ALPK2, ABL2, RAD50, RET, DLC1, PIP4K2C, RCBTB2, MAP3K14, SYK, RIMS2, SORL1, CDK7, TUFT1, FASLG, ASTN1, BCL10, TTN, PDE4DIP, GNAS, CDK11B, PDCD11, SMC2,
ACVR2A, NPAP1, TGS1, MSH2, NEK9, UNC13C, TPM4, PTPRC, PRKCB, UBR5, SOS1, SCYL3, ABCC4, TEX14, NOTCH2, FLNC, WDHD1, SULF1, GUCY2C, NTRK3, ACVR1, MCF2, TP53BP1, CTNNB1, HAPLN1,
RBBP8, ERCC6, OR4E2, PRKG1, LCP1, PTPRT, FBXW7, PCDH15, AKAP12, RANBP9, TIAM1, ERBB4, BCL2L11, RIPK1, KTN1, ALPK1, UBE3B

Gene list: DU145
A immortal human prostate gland-derived cell line cell that has the characteristics: Human cell line derived from brain metastasis of prostate carcinoma. TKG0604(Deposited from Tohoku Univ.). (Cell Line Ontology, CLO_0051536)
